Cerebro-oculo-facio-skeletal syndrome
Homo sapiens, Enrichr library Rare Diseases AutoRIF Gene Lists

Set type: genes associated with a disease
Resource: https://amp.pharm.mssm.edu/geneshot/

Genes (12):
- ERCC6 (ERCC excision repair 6, chromatin remodeling factor)
- ERCC2 (ERCC excision repair 2, TFIIH core complex helicase subunit)
- XPA (XPA, DNA damage recognition and repair factor)
- SLX4 (SLX4 structure-specific endonuclease subunit)
- SPR (sepiapterin reductase)
- ERCC1 (ERCC excision repair 1, endonuclease non-catalytic subunit)
- DGCR2 (DiGeorge syndrome critical region gene 2)
- NCAM2 (neural cell adhesion molecule 2)
- MED25 (mediator complex subunit 25)
- ERCC8 (ERCC excision repair 8, CSA ubiquitin ligase complex subunit)
- ERCC4 (ERCC excision repair 4, endonuclease catalytic subunit)
- SCARF2 (scavenger receptor class F member 2)
